Organism: Homo sapiens
Source: Harmonizome dataset Kinase Library Serine Threonine Kinome Atlas
Set type: kinase
Association: substrate-kinase associations from high-thorughput phosphoproteomics data
Measurement: protein phosphorylation by PSPA

Genes (100):
- WWC3 (WWC family member 3)
- PPP1R1B (protein phosphatase 1 regulatory inhibitor subunit 1B)
- PPP1R10 (protein phosphatase 1 regulatory subunit 10)
- MICALL1 (MICAL like 1)
- RRAD (RRAD, Ras related glycolysis inhibitor and calcium channel regulator)
- NIBAN1 (niban apoptosis regulator 1)
- NCF1 (neutrophil cytosolic factor 1)
- TTC39B (tetratricopeptide repeat domain 39B)
- IER2 (immediate early response 2)
- HUWE1 (HECT, UBA and WWE domain containing E3 ubiquitin protein ligase 1)
- SON (SON DNA and RNA binding protein)
- PPP1R1A (protein phosphatase 1 regulatory inhibitor subunit 1A)
- WNK1 (WNK lysine deficient protein kinase 1)
- ARHGAP11A (Rho GTPase activating protein 11A)
- CDKN1A (cyclin dependent kinase inhibitor 1A)
- BRCA1 (BRCA1 DNA repair associated)
- KIF23 (kinesin family member 23)
- USP13 (ubiquitin specific peptidase 13)
- WRNIP1 (WRN helicase interacting protein 1)
- TRA2A (transformer 2 alpha homolog)
- PDE3A (phosphodiesterase 3A)
- PDE3B (phosphodiesterase 3B)
- MYD88 (MYD88 innate immune signal transduction adaptor)
- SCAF1 (SR-related CTD associated factor 1)
- PRICKLE3 (prickle planar cell polarity protein 3)
- PLIN5 (perilipin 5)
- DEPDC5 (DEP domain containing 5, GATOR1 subcomplex subunit)
- DMXL1 (Dmx like 1)
- PLPP7 (phospholipid phosphatase 7 (inactive))
- SASH1 (SAM and SH3 domain containing 1)
- PBRM1 (polybromo 1)
- LTF (lactotransferrin)
- PELI1 (pellino E3 ubiquitin protein ligase 1)
- RPS6 (ribosomal protein S6)
- PIP5K1C (phosphatidylinositol-4-phosphate 5-kinase type 1 gamma)
- CTDSPL2 (CTD small phosphatase like 2)
- GPR161 (G protein-coupled receptor 161)
- ATR (ATR checkpoint kinase)
- SRSF2 (serine and arginine rich splicing factor 2)
- EMSY (EMSY transcriptional repressor, BRCA2 interacting)
- HEATR3 (HEAT repeat containing 3)
- TOR4A (torsin family 4 member A)
- WDR81 (WD repeat domain 81)
- MYO3A (myosin IIIA)
- RACGAP1 (Rac GTPase activating protein 1)
- BAHD1 (bromo adjacent homology domain containing 1)
- TRPS1 (transcriptional repressor GATA binding 1)
- MVD (mevalonate diphosphate decarboxylase)
- SOX9 (SRY-box transcription factor 9)
- PI4KB (phosphatidylinositol 4-kinase beta)
- LYAR (Ly1 antibody reactive)
- KNL1 (kinetochore scaffold 1)
- AQP2 (aquaporin 2)
- GRK7 (G protein-coupled receptor kinase 7)
- MAP3K11 (mitogen-activated protein kinase kinase kinase 11)
- RARG (retinoic acid receptor gamma)
- SLC14A2 (solute carrier family 14 member 2)
- GRIN1 (glutamate ionotropic receptor NMDA type subunit 1)
- SECISBP2L (SECIS binding protein 2 like)
- MPIG6B (megakaryocyte and platelet inhibitory receptor G6b)
- ATOSB (atos homolog B)
- SALL3 (spalt like transcription factor 3)
- RARA (retinoic acid receptor alpha)
- PRKD3 (protein kinase D3)
- OBSCN (obscurin, cytoskeletal calmodulin and titin-interacting RhoGEF)
- RIPK1 (receptor interacting serine/threonine kinase 1)
- PHF3 (PHD finger protein 3)
- DSP (desmoplakin)
- CHERP (calcium homeostasis endoplasmic reticulum protein)
- KCNN2 (potassium calcium-activated channel subfamily N member 2)
- ANKRD33B (ankyrin repeat domain 33B)
- MIDEAS (mitotic deacetylase associated SANT domain protein)
- PRKD1 (protein kinase D1)
- PRKD2 (protein kinase D2)
- SRRM1 (serine and arginine repetitive matrix 1)
- SRRM2 (serine/arginine repetitive matrix 2)
- PPIP5K2 (diphosphoinositol pentakisphosphate kinase 2)
- WNK4 (WNK lysine deficient protein kinase 4)
- TWIST1 (twist family bHLH transcription factor 1)
- SETD2 (SET domain containing 2, histone lysine methyltransferase)
- MAST1 (microtubule associated serine/threonine kinase 1)
- NUMA1 (nuclear mitotic apparatus protein 1)
- REM2 (RRAD and GEM like GTPase 2)
- RASSF1 (Ras association domain family member 1)
- CDK12 (cyclin dependent kinase 12)
- CDK17 (cyclin dependent kinase 17)
- SLX9 (SLX9 ribosome biogenesis factor)
- EI24 (EI24 autophagy associated transmembrane protein)
- SETD1A (SET domain containing 1A, histone lysine methyltransferase)
- KCNK9 (potassium two pore domain channel subfamily K member 9)
- KCNK2 (potassium two pore domain channel subfamily K member 2)
- ALPK3 (alpha kinase 3)
- CRYBG3 (crystallin beta-gamma domain containing 3)
- SUN2 (Sad1 and UNC84 domain containing 2)
- NCAPH (non-SMC condensin I complex subunit H)
- DGAT1 (diacylglycerol O-acyltransferase 1)
- PYGB (glycogen phosphorylase B)
- CDC27 (cell division cycle 27)
- GPR174 (G protein-coupled receptor 174)
- SPEG (striated muscle enriched protein kinase)

Set: CAMLCK
myosin light chain kinase 3. Phosphorylation of cardiac myosin heavy chains (see MYH7B, MIM 609928) and light chains (see MYL2, MIM 160781) by a kinase, such as MYLK3, potentiates the force and rate of cross-bridge recruitment in cardiac myocytes (Chan et al., 2008 [PubMed 18202317]).[supplied by OMIM, Jul 2008] (NCBI Entrez Gene Database, 91807)
